PPT1 (Saccharomyces cerevisiae): relations recorded in curated interaction databases

PPT1 interacts with CDC37 (BioGRID) [PMID 18922470]; DNM1 (IntAct) [PMID 16554755]; HSF1 (BioGRID) [PMID 24894977]; MRPL50 (IntAct) [PMID 16554755]; NAB2 (BioGRID) [PMID 19840948]; PLB1 (IntAct) [PMID 10688190]; SSA1 (IntAct) [PMID 16429126, 19536198]; SSA2 (IntAct) [PMID 16429126, 19536198]; UTP20 (IntAct) [PMID 16554755].